Set: affecting
Species: Homo sapiens
Database: Harmonizome dataset GeneRIF Biological Term Annotations
Set type: biological term
Association: gene-biological term associations from literature-supported statements describing functions of genes
Measurement: association by literature curation

Genes (896):
ABAT, ABCA1, ABCA4, ABCB1, ABCG2, ACADSB, ACE, ACKR1, ACKR3, ACLY, ACTN4, ACVRL1, ADAMTS13, ADGRD1, ADIPOQ, ADM, AFP, AGA, AGO3, AGT, AHCY, AIF1, AKT1, ALB, ALDH18A1,
ALDH5A1, ALMS1, ALOX5, ALPL, AMN, AMOT, ANK3, ANKH, ANKRD2, ANPEP, ANTXR1, ANXA1, ANXA2, ANXA3, ANXA5, ANXA7, APC, APEX1, APOA1, APOA5, APOB, APOE, APOH, APP, APTX,
AQP8, AR, ARHGEF5, ARHGEF7, ARL2BP, ARMS2, ARNT, ARSA, ARX, AS3MT, ASAH1, ASNS, ATAD3A, ATF2, ATM, ATP6V1F, ATP6V1G3, ATP7A, ATRX, AURKA, AURKB, AVPR2, BACE1, BAK1, BAMBI,
BAX, BCL11A, BCL2, BCL2L1, BCL2L11, BCL3, BCL6, BDNF, BID, BIRC2, BMP4, BNC2, BRAF, BRCA1, BRCA2, BRWD3, BST1, BTG2, BUB1, BUD23, C1QA, CACNA1C, CACNA1E, CALM3, CALR,
CAPG, CAPN1, CAPN10, CASP3, CASP8, CASP9, CASR, CAT, CAV1, CBL, CBS, CBX7, CCAR2, CCL2, CCL5, CCN1, CCNA2, CCNB1, CCND1, CCR1, CCR5, CCR7, CD151, CD209, CD274,
CD300A, CD38, CD40, CD40LG, CD44, CD5, CD81, CD99, CDC42, CDH1, CDK1, CDK2, CDK4, CDK5, CDK5R1, CDKN1A, CDKN1B, CDKN1C, CDKN2A, CDKN2B, CDKN2B-AS1, CEACAM1, CEBPA, CEBPB, CEBPG,
CEMIP, CEP70, CERKL, CERT1, CES2, CETP, CFTR, CHEK1, CHEK2, CHGA, CHRNA1, CHRNA4, CHRNA5, CHRNA9, CIITA, CLCNKA, CLDN16, CLDN2, CLEC4M, CLN3, CLOCK, CNN1, CNOT2, CNR1, CNR2,
CNTN4, COIL, COL17A1, COL1A1, COL1A2, COL2A1, COL3A1, COL6A1, COL6A2, COL7A1, COLQ, COMMD1, COMT, COQ9, CPA2, CRB1, CREB1, CREB3, CRHR2, CRIM1, CRP, CSF1R, CTCF, CTCFL, CTDP1,
CTLA4, CTNNA1, CTNNB1, CTSD, CTSH, CUL4A, CXCL10, CXCL12, CXCL8, CXCL9, CXCR4, CXCR6, CYBA, CYBB, CYP19A1, CYP1A2, CYP21A2, CYP24A1, CYP2C19, CYP2C9, CYP2D6, CYP2E1, CYP3A5, CYSLTR1, DCHS2,
DCLK1, DDAH2, DDB1, DEPP1, DES, DGKZ, DIAPH1, DICER1, DIO2, DISC1, DKK1, DKK3, DLL1, DMPK, DNAJA3, DNM2, DNMT3A, DNMT3B, DOCK7, DPP4, DPYD, DRD2, DSP, DTNA, DUSP6,
DYRK1A, E2F1, EBI3, ECM1, ECSCR, EDAR, EDN1, EEF2K, EFNB1, EGF, EGFR, EGLN1, EGLN2, EGR1, EGR2, EIF3M, ELAVL1, ENDOG, ENG, ENPP1, EPHA4, EPS8, ERBB2, ERCC2, ERG,
ESPN, ESR1, ESRRA, EWSR1, EZH2, F10, F12, F2, F2RL1, F3, F7, F8, FABP4, FAH, FAS, FASLG, FBN1, FDFT1, FGF2, FGF21, FGFR3, FGG, FH, FHL3, FLG,
FLNB, FMR1, FN1, FOLH1, FOLR1, FOXF1, FOXL2, FOXO1, FOXO3, FOXP1, FOXP2, FSHB, FTO, FURIN, GAA, GABRB3, GADD45A, GAL, GALNT3, GATA3, GCSH, GDF5, GFM1, GGT1, GH1,
GH2, GHRHR, GHRL, GHSR, GIT1, GJA1, GJA4, GJB2, GJD4, GLB1, GLI3, GLT8D1, GLUD1, GMFG, GNA11, GNAI3, GP1BA, GPHN, GPM6B, GPS1, GPX1, GRIN2B, GRK5, GSC, GSDMA,
GSK3B, GSS, GSTA1, GSTM1, GSTM3, GSTP1, GSTT1, GTF2I, GTSE1, H1-0, H2AZ1, HAX1, HBFQTL2, HBS1L, HDAC2, HDAC3, HDAC6, HFE, HIBCH, HIF1A, HIP1, HLA-B, HLA-C, HLA-DQB1, HMGA1,
HMMR, HMOX1, HNF1A, HNRNPA1, HNRNPA2B1, HPCA, HPSE, HRAS, HS6ST1, HS6ST2, HSD11B2, HSPA1A, HSPA8, HSPB1, HTR1A, HTR2B, HTR6, IAPP, ID1, IDH1, IDS, IFNG, IFNGR1, IGF1, IGF1R,
IGF2, IGF2BP3, IGFBP1, IGFBP3, IKBKB, IKBKG, IL10, IL12A, IL12B, IL12RB1, IL13, IL17A, IL18, IL1A, IL1B, IL2, IL22, IL6, IL7R, INF2, INHBA, INHBB, INS, INSL3, INSR,
IRAK1BP1, IRF1, IRF6, IRF8, IRGM, IRS1, ITGA2, ITGA2B, ITGA5, ITGAV, ITGB1, ITGB3, ITIH3, ITK, ITSN1, JAK2, JAZF1, JPH3, JUN, JUND, JUP, KAT2A, KAT2B, KCNE2, KCNJ1,
KCNJ2, KCNJ6, KCNK2, KCNQ1OT1, KCTD7, KDR, KIF22, KISS1, KIT, KLK3, KRAS, KRT18, KSR1, LAMA5, LDLRAP1, LEPR, LGALS1, LGALS3, LGI1, LHB, LHFPL5, LILRA6, LMNA, LPA, LPL,
LRP1B, LRP5, LRRFIP2, LRRK2, LTBR, LY75, LY96, LYAR, MAD1L1, MAG, MAP2K1, MAPK1, MAPK12, MAPK3, MAPK7, MAPK8, MAPRE2, MAPT, MBD2, MBL2, MC4R, MCHR2, MDM2, MED13L, MEF2C,
MEFV, MEG3, MFN2, MGAT5B, MGMT, MGP, MICA, MICB, MIEF1, MIEF2, MIF, MIR122, MIR145, MIR146A, MIR148A, MIR155, MIR195, MIR199A1, MIR200A, MIR21, MIR210, MIR451A, MIR491, MIR492, MIR636,
MIR7-1, MIR7-2, MIR7-3, MIRLET7A3, MIRLET7B, MITF, MMP1, MMP13, MMP14, MMP17, MMP2, MMP3, MMP9, MPL, MPST, MPZ, MRPL41, MRPS30, MSH2, MSI1, MTARC1, MTARC2, MTHFR, MTM1, MTMR8,
MTR, MUC1, MUC2, MUSK, MYB, MYBPC3, MYC, MYCN, MYD88, MYH9, MYO18A, MYOCD, MYOZ2, NAP1L1, NAT2, NBN, NCAM1, NCOA4, NCOR2, NDEL1, NEDD4L, NEK1, NES, NF2, NFATC2,
NFKB1, NFKBIA, NGEF, NHERF1, NIPAL4, NIPBL, NLRP6, NME1, NMRAL1, NOD2, NOS2, NOS3, NOTCH1, NOTCH3, NOX1, NPY, NQO1, NR0B1, NR1H2, NR1H3, NR1I2, NR3C1, NR3C2, NR5A1, NRXN1,
NT5E, NTM, NUCLEOLIN, NUMB, NUP153, OGG1, OPN1LW, OPN1MW, ORAI1, ORAI3, ORMDL3, OSTM1, OXTR, P2RY12, PAK1, PAK2, PAK5, PALLD, PARK7, PARP1, PAX6, PCBP1, PCBP2, PCDHA1, PCNA,
PDCD4, PDCD6IP, PDE4A, PDE6C, PDGFRA, PDGFRB, PEMT, PER2, PGAP2, PGR, PHOX2B, PIBF1, PIK3C3, PIK3CA, PIK3CD, PIWIL2, PKP2, PKP3, PLA2G4A, PLAU, PLAUR, PLCB1, PLCB4, PLCG1, PLEC,
PLEKHG5, PLOD2, PLP1, PLPP7, PLTP, PMM2, PNMT, PNPLA2, POLB, POLD1, POLE, POLL, POLM, POU1F1, POU2F1, PPARA, PPARG, PPARGC1A, PPM1D, PPOX, PPP2R1A, PQBP1, PRDM16, PRKAA2, PRKAG2,
PRKCA, PRKCD, PRKCE, PRKCZ, PRKN, PRKX, PRL, PROC, PROS1, PRPH2, PRTN3, PSEN1, PSMD9, PTCH1, PTEN, PTGES, PTGIR, PTGS2, PTH1R, PTHLH, PTPN11, PTPN6, PTPRG, PTPRJ, PYGL,
QPCT, RAB27A, RAC1, RARA, RASA1, RASSF2, RB1, RBL2, RELA, RET, REV3L, RGSL1, RHOA, RHOB, RIPK1, RIPK3, RLN2, RND3, RNF24, RNF31, RNF34, ROBO1, ROR2, RPGR, RPGRIP1L,
RPS19, RPS6KA6, RUNX2, RXFP2, S100A11, S100A6, SAT1, SCGB1A1, SCN1B, SCN4A, SCN5A, SCN9A, SCNN1A, SCNN1B, SCNN1G, SCRIB, SDC2, SDC4, SELENON, SEMA3F, SERPINA1, SERPINB5, SERPINC1, SERPIND1, SERPING1,
SET, SETD2, SFN, SFRP1, SFRP4, SFRP5, SFTPA1, SFTPD, SGO1, SGPL1, SGSM3, SHBG, SIAE, SIRT6, SLC14A1, SLC16A1, SLC1A1, SLC1A2, SLC22A1, SLC22A4, SLC25A5, SLC26A4, SLC28A3, SLC29A3, SLC2A9,
SLC34A3, SLC35A1, SLC39A6, SLC44A4, SLC6A2, SLC6A3, SLC6A4, SLC6A5, SLC6A8, SLC9A1, SLCO2B1, SMAD4, SMARCB1, SMG8, SMN1, SMURF1, SNCA, SNRNP200, SNRPB, SOD1, SORCS1, SOX5, SOX9, SP7, SPACA3,
SPI1, SPINK5, SQSTM1, ST8SIA1, ST8SIA2, STAT1, STAT3, STAT4, STS, STUB1, TAOK2, TAP1, TAP2, TARDBP, TBK1, TBX21, TBX3, TCF7L2, TCIRG1, TECTA, TERT, TF, TGFB1, TGFBI, TGFBR1,
TGM1, THBS1, THRA, TICAM1, TIMP1, TIPIN, TLN1, TLR4, TLR7, TLR9, TMED10, TNF, TNFAIP8, TNFRSF11B, TNFRSF13B, TNFRSF21, TNFSF11, TNFSF13, TNKS, TOP1, TOP2A, TOR1A, TP53, TP63, TP73,
TPH2, TRAF3, TREH, TRIM16, TRIM32, TRIP11, TRPV1, TTBK2, TUBB1, TXNIP, TXNL1, TYK2, TYRP1, U2AF1, UCP2, UGCG, ULBP2, UPB1, UTP20, VAV1, VDAC1, VDR, VEGFA, VHL, VIM,
VKORC1, VPS13B, VRK2, VWF, WAS, WDR72, WRN, XBP1, XRCC1, XRCC5, XRCC6, XYLT2, YWHAE, YY1, ZBTB16, ZBTB33, ZDHHC9, ZIC1, ZNF154, ZNF512B, ZNRF3
